NFIL3 (nuclear factor, interleukin 3 regulated) (part 3 of 3)
Homo sapiens, UniBind robust binding sites

Method: ChIP-seq peaks with a well-placed motif match, within 1000 bases of a transcription start site; from most of the collection's experiments

Genes with a site, most supported first, continued:
AL136172.1, RALGAPB, MAFB, ZHX3, CHD6, SRSF6, ENSG00000288000, LOC107985380, ENSG00000215467, ENSG00000168746, AL118522.1, PI3, SLPI, DNTTIP1, WFDC3, ZNF335, TP53RK, ENSG00000271784, LINC00494, DDX27, ZNFX1, ZFAS1, SNORD12C, ENSG00000274760, ENSG00000277830,
B4GALT5, SLC9A8, RNF114, PEDS1-UBE2V1, PEDS1, AL161937.1, CEBPB-AS1, LINC01270, PARD6B, DPM1, MOCS3, ZNF217, ENSG00000236352, MIR4756, CYP24A1, AURKA, CSTF1, CASS4, RTF2, ENSG00000270411, AL389889.2, ENSG00000228340, LOC105372705, SS18L1, RPS21,
RPS21-DT, ENSG00000275437, SLCO4A1-AS1, OGFR, ENSG00000236527, DIDO1, GID8, AL096828.6, BIRC7, MIR3196, HELZ2, ENSG00000229299, TPD52L2, ENSG00000268858, ENSG00000290226, HSPA13, AJ009632.2, USP25, ENSG00000226580, BTG3-AS1, JAM2, AP001442.1, LINC00189, SOD1, ENSG00000234509,
MIS18A-AS1, MRAP-AS1, IFNAR1, ENSG00000289238, DNAJC28, GART, ENSG00000237945, ATP5PO, RCAN1, LINC01436, RNU6-992P, CBR1, ENSG00000289001, HLCS, HLCS-AS1, TTC3, PIGP, AP001429.1, DYRK1A, ETS2, GET1, ENSG00000227406, LCA5L, SH3BGR, MIR6508,
FAM3B, MX2, MX1, RIPK4, ENSG00000289513, C2CD2, ZNF295-AS1, ZBTB21, RNA5SP492, TFF3, LINC01671, WDR4, HSF2BP, RRP1B, TMEM97P1, RRP1, ENSG00000289546, TRPM2, ENSG00000274225, KRTAP10-4, ENSG00000236382, AL844908.1, COL18A1-AS2, ENSG00000288885, PCNT,
LOC128092249, ENSG00000289511, PEX26, AC016027.1, ENSG00000288683, TUBA8, AC004471.1, ESS2, ENSG00000260924, ENSG00000289481, HIRA, UFD1-AS1, C22orf39, ENSG00000281548, COMT, DGCR8, DGCR6L, AC007663.3, AC007731.3, PPIL2, IGLVV-66, ENSG00000275361, ENSG00000226420, SMARCB1, SLC2A11,
AP000350.5, DDT, ENSG00000290199, AP000355.1, LRRC75B, SRRD, TFIP11, TFIP11-DT, CRYBA4, PITPNB, TTC28-AS1, ENSG00000277460, Z93930.2, C22orf31, KREMEN1, RASL10A, THOC5, ASCC2, LOC105372988, SEC14L3, SEC14L4, GAL3ST1, PES1, OSBP2, INPP5J,
RNU6-1128P, SFI1, PISD, AL008719.1, RFPL2, SLC5A4-AS1, TIMP3, ISX, Z82244.1, APOL6, APOL4, MIR6819, MYH9, MYH9-DT, TXN2, EIF3D, MPST, TST, LGALS2, LGALS1, ENSG00000100101, NOL12, BAIAP2L2, MAFF, ENSG00000228620,
ENSG00000286144, DDX17, CBY1, FAM227A, JOSD1, SUN2, NPTXR, RPL3, SNORD43, SYNGR1, RPS19BP1, TNRC6B, ENSG00000261202, ENSG00000229999, RPL4P6, MRTFA, ST13, XPNPEP3, EP300, MIR1281, PHF5A, ACO2, SNU13, C22orf46P, CCDC134,
CENPM, SMDT1, ENSG00000227370, NDUFA6-DT, ATP5MGL, A4GALT, TTLL1, BIK, SAMM50, PARVG, LINC00229, AL008718.3, RPS10P31, CDPF1, ENSG00000289858, TTC38, TBC1D22A, TRCR1, BRD1, TUBGCP6, ENSG00000288871, ADM2, NCAPH2, LMF2, RNU6-409P,
RPL23AP82, RABL2B, TRNT1, ITPR1, ITPR1-DT, EGOT, LOC105376944, LMCD1, ENSG00000227110, RAD18, SRGAP3, SRGAP3-AS4, CAMK1, RPUSD3, CRELD1, EMC3, ENSG00000291224, FANCD2, ENSG00000291078, BRK1, IRAK2, GHRLOS, ENSG00000276678, ATG7, MKRN2,
RAF1, ENSG00000290072, RPL32, IQSEC1, ENSG00000238138, MRPS25, ENSG00000289750, HACL1, BTD, ANKRD28, AC090953.2, DPH3, OXNAD1, TBC1D5, SGO1, ENSG00000231304, UBE2E2, ENSG00000228791, ENSG00000272554, RARB, SLC4A7, EOMES, LINC01985, TGFBR2, LOC124900559,
CMTM8, AC097639.1, CMTM7, GLB1, TMPPE, RN7SL296P, FBXL2, LOC124909362, CLASP2, MLH1, EPM2AIP1, RNU6-1301P, AC097359.3, CTDSPL, ENSG00000290076, OXSR1, XYLB, LOC105377035, RPSA, AC099332.1, ENSG00000223797, ZNF619, TRAK1, SEC22C, NKTR,
CCDC13-AS1, AC099329.1, TCAIM, ZNF852, ZNF501, KIAA1143, KIF15, TMEM42, MIR564, SACM1L, ENSG00000230530, LZTFL1, AC099782.2, LINC02009, RTP3, LRRC2, SETD2, ENSG00000227398, KIF9, KLHL18, RPS27P30, CAMP, ZNF589, NME6, ENSG00000289043,
FBXW12, PLXNB1, CCDC51, TMA7, UQCRC1, CELSR3, ENSG00000228350, PRKAR2A, PRKAR2A-AS1, ARIH2, ARIH2OS, IMPDH2, AC137630.3, USP4, GPX1, DAG1, BSN, BSN-DT, IP6K1, MON1A, GNAI2, LINC03143, SEMA3B, MIR6872, HYAL3,
NAA80, TUSC2, AC096920.1, PCBP4, POC1A, UQCC5, GNL3, PBRM1, ENSG00000243696, MUSTN1, RFT1, PRKCD, DCP1A, RPS8P5, ENSG00000174840, AC092418.2, ARF4, ENSG00000272146, PDHA1P1, AC137936.1, ENSG00000283511, DNASE1L3, ABHD6, RPP14, HTD2,
PTPRG, SCAANT1, LINC00994, MAGI1-IT1, TMF1, FRMD4B, FOXP1, PPP4R2, RNU7-19P, AC108752.1, ROBO1, GBE1, CADM2, ARL13B, PROS1, NSUN3, DHFR2, CPOX, ST3GAL6, ENSG00000239445, NIT2, ADGRG7, TRMT10C, PCNP, ZBTB11,
ZBTB11-AS1, RPL24, ENSG00000244119, AC106712.1, CBLB, ENSG00000288848, IFT57, PLCXD2, ENSG00000240766, PHLDB2, ABHD10, SLC9C1, SLC35A5, ATG3, ATP6V1A, NAA50, B4GALT4, TMEM39A, ENSG00000288662, KPNA1, LOC107984000, HSPBAP1, ENSG00000239523, MYLK, CCDC14,
AC022336.2, UMPS, ENSG00000288713, ENSG00000244286, ITGB5, HEG1, DAGARR, RNU6-232P, LOC105374088, AC084035.1, MCM2, TPRA1, GATA2, ENSG00000244300, RPN1, ENSG00000290241, ACAD9, ACAD9-DT, HMCES, AC137695.3, RPL32P3, ATP2C1, NUDT16-DT, BCL2L12P1, ENSG00000201827,
TOPBP1, ENSG00000291042, TF, SLCO2A1, AMOTL2, PCCB, NCK1, NCK1-DT, SOX14, ARMC8, CEP70, RASA2, TPT1P3, RNF7, ENSG00000285558, XRN1, ENSG00000242390, PCOLCE2, PAQR9, PAQR9-AS1, U2SURP, U2SURP-AS1, DIPK2A, ENSG00000244358, PLOD2,
ENSG00000279320, PLSCR1, GYG1, HLTF, HLTF-AS1, AC093001.2, TM4SF1, TM4SF1-AS1, TSC22D2, ENSG00000244668, LOC101928105, SIAH2, ENSG00000289005, MED12L, GPR171, AADAC, MBNL1, LOC124909451, ENSG00000238755, DHX36, AC104831.1, MISO1, LINC00881, ENSG00000289409, LINC00880,
CCNL1, VEPH1, MLF1, MLF1-DT, GFM1, NMD3, ZBBX, MYNN, LRRC31, GPR160, PHC3, SKIL, RPL22L1, EIF5A2, ENSG00000287899, FNDC3B, RPS27AP8, RN7SL141P, LINC02015, PIK3CA, NDUFB5, MRPL47, ENSG00000288698, USP13, DNAJC19,
SOX2-OT, AC125613.1, PARL, RPSAP31, ENSG00000283765, ALG3, EEF1AKMT4, EEF1AKMT4-ECE2, FAM131A, POLR2H, ENSG00000288576, MAP3K13, SENP2, IGF2BP2, TRA2B, HRG, KNG1, SNORA63B, SNORD2, RFC4, AC022498.1, LPP, LPP-AS2, ENSG00000288794, IL1RAP,
CCDC50, UTS2B, MB21D2, OPA1, EEF1A1P23, LINC02026, CPN2, ENSG00000271483, ATP13A3, ENSG00000233058, PPP1R2, AC069213.1, RNU2-11P, TFRC, RNU6-646P, ENSG00000233487, DLG1, DLG1-AS1, ENSG00000289828, BDH1, RUBCN, ENSG00000290937, ZNF721, ABCA11P, PIGG,
NEUID, MYL5, TMEM175, GAK, SPON2, MAEA, UVSSA, TACC3, TMEM129, SLC75A1, ENSG00000249673, HGFAC, ENSG00000270090, LINC02171, TMEM128, ENSG00000289032, LYAR, ZBTB49, EVC, JAKMIP1-DT, MRFAP1L2, LINC02482, TBC1D14, GRPEL1, ABLIM2,
ENSG00000290015, LOC105369250, ENSG00000249219, SLC2A9, AC007370.1, BOD1L1, MIR5091, CC2D2A, TAPT1-AS1, LAP3, MED28, MED28-DT, PACRGL, ATP5MGP3, RBPJ, PGCKA1, ENSG00000279386, ENSG00000280015, RNA5SP158, TLR6, KLHL5, WDR19, ENSG00000249207, RFC1, LIAS,
RPL9, SMIM14, SMIM14-DT, RHOH, LINC02265, MIR4802, RBM47, RNU6-1195P, APBB2, ENSG00000249216, TMEM33, ENSG00000249771, SLC30A9, GUF1, GNPDA2, ATP10D, ENSG00000286294, TEC, OCIAD1, LRRC66, USP46, SCFD2, FIP1L1, ENSG00000282278, CHIC2,
CLOCK, AASDH, ENSG00000269921, POLR2B, ENSG00000250030, YTHDC1, UGT2B15, ENSG00000248547, LOC642474, UGT2B11-AS1, UGT2B11, ENSG00000249763, LOC100422022, ENSG00000250612, UGT2B4, UGT2A2, SULT1E1, ODAM, RUFY3, RNU6-784P, AC009570.1, COX18, ANKRD17, AFP, CXCL8,
RN7SL218P, CXCL2, ENSG00000289241, G3BP2, USO1, SCARB2, FAM47E, AC034139.1, CCNI, ENSG00000289496, PAQR3, AC092542.1, COPS4, COQ2, CDS1, WDFY3-AS2, ARHGAP24, RN7SL681P, HSD17B11, NUDT9, SPP1, RPL31P24, PPM1K, PPM1K-DT, HERC3,
AC105445.1, BMPR1B, MTTP, TRMT10A, ENSG00000248161, LRRC37A15P, ENSG00000224207, MANBA, UBE2D3, ENSG00000246560, BDH2, CENPE, SGMS2, CYP2U1-AS1, HADH, RPL34, RPL34-DT, SEC24B-AS1, ELOVL6, ENSG00000288913, LOC105377366, FAM241A, ZGRF1, LARP7, CAMK2D,
ENSG00000291201, METTL14, METTL14-DT, SEC24D, ARLN, GTF2IP12, ENSG00000291203, EXOSC9, CCNA2, BBS7, BBS7-DT, AFG2A, NUDT6, LINC01091, ANKRD50, INTU, HSPA4L, PLK4, LOC101927259, JADE1, SCLT1, C4orf33, SLC7A11, AC109927.2, RN7SL382P,
ELF2, ENSG00000288785, NOAZFP, USP38, GAB1, SMARCA5, ENSG00000245112, ANAPC10, ABCE1, ENSG00000285713, OTUD4, ENSG00000240992, SMAD1, SLC10A7, TMEM184C, ENSG00000251298, PRMT9, RPS3A, FHIP1A, TMEM154, FHDC1, PLRG1, FGA, GLRB, FNIP2,
PSME2P3, NAF1, CBR4, ENSG00000251445, NEK1, CLCN3, HMGB2, ENSG00000288728, AGA, LINC01098, CLDN24, ENSG00000213434, TRAPPC11, RWDD4, ENSG00000254233, CENPU, ACSL1, AC084871.1, ENSG00000286256, SLC25A4, LRP2BP-AS1, UFSP2, CFAP96, PDLIM3, SORBS2,
TLR3, KLKB1, AC107050.1, TPPP, ENSG00000289088, ZDHHC11B, LOC124906471, CLPTM1L, ENSG00000286388, TENT4A, ROPN1L, ENSG00000250600, LINC02212, ENSG00000280017, ENSG00000250106, MIR4637, ENSG00000272057, MYO10, BASP1, BASP1-AS1, ENSG00000249359, PURPL, C5orf22, GOLPH3, ENSG00000272086,
RNU6-1079P, TARS1, ENSG00000249572, RXFP3, ENSG00000250767, AMACR, ENSG00000289791, LOC124900957, RAI14, SPEF2, NADK2, NUP155, LIFR-AS1, ENSG00000250629, OSMR, ENSG00000249740, AC008964.1, LINC02104, C6, AC008945.1, AC008875.3, ENSG00000286656, ENSG00000289206, AC008875.1, ENSG00000177738,
ENSG00000251131, ANXA2R, ANXA2R-AS1, AC025171.4, C5orf34, AC114956.1, PAIP1, MRPS30, MRPS30-DT, PARP8, ENSG00000289056, PELO-AS1, NDUFS4, AC025175.1, ARL15, ENSG00000288957, GPX8, ENSG00000279883, PLPP1, ANKRD55-AS1, IL6ST, GPBP1, ENSG00000289152, LOC101928505, ERCC8,
NDUFAF2, SMIM15, ENSG00000251279, ENSG00000251682, IPO11, RNU6-661P, ENSG00000236068, SREK1IP1, CWC27, SREK1, AC025442.1, MAST4, ENSG00000229666, TILRLS, AC093248.1, CENPH, ENSG00000280187, KGD4, LOC101928924, BDP1, MAP1B, ENSG00000285804, RN7SL153P, BTF3, ENSG00000272525,
ANKRA2, UTP15, ANKRD31, ANKDD1B, ENSG00000250574, BHMT, JMY, HOMER1, ENSG00000251675, FAM151B, FAM151B-DT, AC008434.1, ATG10, AC008885.2, VCAN, VCAN-AS1, ENSG00000280009, COX7C, ENSG00000284078, MEF2C, LYSMD3, ADGRV1, LUCAT1, NR2F1-AS1, RFESD,
ELL2, AC104123.1, AC008592.2, MIR583HG, CAST, ERAP2, CHD1, LOC100289230, FAM174A, FAM174A-DT, PAM, ENSG00000251026, PJA2, ENSG00000271849, ENSG00000251627, WDR36, AC008572.1, STARD4-AS1, YTHDC2, ARL14EPL, SEMA6A, SEMA6A-AS1, SEMA6A-AS2, LOC124900192, DTWD2,
HSD17B4, CEP120, GRAMD2B, SPMIP10, MARCHF3, ISOC1, RAPGEF6, SLC22A4, IRF1, RAD50, IL13, SEPTIN8, SHROOM1, GDF9, UQCRQ, ATP6V0E1P1, LOC105379178, ENSG00000288758, AC010307.3, ENSG00000280104, SEC24A, SAR1B, PITX1, PITX1-AS1, AC008406.3,
IL9, ENSG00000164616, LECT2, TGFBI, SMAD5-AS1, HNRNPA0, ENSG00000287067, ETF1, ENSG00000289155, HSPA9, CTNNA1, PAIP2, SLC23A1, PURA, LOC124900193, RNU4-14P, EIF4EBP3, SRA1, VTRNA1-3, PCDHA7, PCDHA8, PCDHA11, PCDHB8, ENSG00000279472, PCDHB10,
PCDHB15, DIAPH1, RELL2, HDAC3, RNF14, ENSG00000280047, SPRY4, LINC01844, ARHGAP26, NR3C1, ENSG00000249363, PRELID2, ENSG00000248493, LARS1, FBXO38, ENSG00000247199, AFAP1L1, CSNK1A1, HMGXB3, TIGD6, NDST1, RBM22, IRGM, RN7SKP232, G3BP1,
ATOX1, LOC100652758, FAXDC2, MRPL22, HAVCR1, MED7, SOX30, AC091979.2, LOC124900203, UBLCP1, ENSG00000288764, TTC1, HMMR, NUDCD2, FBLL1, SH3PXD2B, ENSG00000289170, ENSG00000288737, ATP6V0E1, RNA5SP200, ENSG00000253959, LINC01484, AC091393.2, RNF44, RN7SL684P,
SNCB, EIF4E1B, TSPAN17, FGFR4, ENSG00000248996, DDX41, NHP2, ENSG00000289726, MGAT4B, SQSTM1, RNF130, ENSG00000248717, MIR4638, SNORD96A, TRIM52, ENSG00000248275, AL033381.3, ENSG00000280916, FOXC1, MIR4645, ENSG00000230438, RIPK1, BPHL, TUBB2A, LINC02525,
TUBB2B, ENSG00000288840, ENSG00000219992, AL138831.2, ENSG00000288904, RPP40, LYRM4-AS1, ENSG00000279368, ENSG00000203498, ENSG00000219375, TXNDC5, PAK1IP1, C6orf52, TMEM14C, MAK, AL445430.2, TMEM170B, HIVEP1, JARID2, JARID2-AS1, DTNBP1, AL137003.2, STMND1, ENSG00000219314, NUP153,
ENSG00000272269, LNC-LBCS, SOX4, GPLD1, ALDH5A1, KIAA0319, TDP2, ACOT13, ARMH2, ENSG00000282804, SLC17A1, SLC17A2, TRIM38, H4C1, H4C2, H3C2, H2BC4, ENSG00000291336, H4C4, H3C6, H2AC10P, H2BC10, ENSG00000290789, H3C9P, ENSG00000290055,
HMGN4, LOC105374988, ABT1, LINC00240, VN1R13P, H2AC11, AL021918.3, LINC01012, H2BC13, H2AC13, H4C11, H1-5, ENSG00000226314, ENSG00000224157, OR2I1, ENSG00000227262, HLA-K, POLR1H, POLR1HASP, ENSG00000278773, RNF39, TRIM40, HLA-L, TRIM39, HCG18,
ENSG00000270604, MRPS18B, PPP1R10, ATAT1, MDC1, TUBB, FLOT1, ENSG00000272273, ENSG00000237775, MUC22, DDX39B, SNORD84, NFKBIL1, ATP6V1G2, ATP6V1G2-DDX39B, PRRC2A, ENSG00000289375, APOM, BAG6, C6orf47, CSNK2B, GPANK1, ENSG00000263020, ABHD16A, CLIC1,
VWA7, LSM2, ENSG00000289637, SNORD52, SNHG32, SKIC2, NELFE, WHR1, DXO, ATF6B, FKBPL, AGPAT1, PSMB8-AS1, PSMB8, PSMB9, HLA-DMA, ENSG00000248993, BRD2, MIR219A1, RING1, ENSG00000288751, RGL2, ENSG00000289100, KIFC1, CUTA,
ITPR3, ILRUN, ILRUN-AS1, SNRPC, BLTP3A, TAF11, ZNF76, ARMC12, ENSG00000232909, BRPF3, ENSG00000246982, STK38, RNU1-88P, TBC1D22B, TMEM217, TMEM217B, CMTR1, ZFAND3, GLO1, LINC01276, PGC, ENSG00000124593, PRICKLE4, TOMM6, BYSL,
MED20, ENSG00000288721, CCND3, MRPS10, BICRAL, ENSG00000231113, PEX6, MRPL2, KLC4, SLC22A7, CRIP3, ENSG00000220614, ZNF318, ABCC10, GTPBP2, MAD2L1BP, LOC124901321, CDC5L, RUNX2, MEP1A, TNFRSF21, CD2AP, ENSG00000270761, LOC100505985, ENSG00000225613,
EFHC1, TMEM14A, RN7SL244P, ELOVL5, AL034374.1, KILH, BEND6, PTP4A1, AL135905.1, LOC128125822, PHF3, SCAT8, LMBRD1, ENSG00000237643, FAM135A, FAM135A-AS1, SDHAF4, MIR30A, SLC17A5, CD109, CD109-AS1, ENSG00000238156, IRAK1BP1, PHIP, AL356776.2,
LCAL1, LINC02542, NT5E, SYNCRIP, SNHG5, ZNF292, LOC124901355, C6orf163, ORC3, RARS2, AKIRIN2, RNGTT, ENSG00000280277, ENSG00000289931, PNRC1, UBE2J1, MDN1, BACH2, ENSG00000260271, MAP3K7, GPR63, ATG5, RNU6-527P, RTN4IP1, QRSL1,
ENSG00000289020, RNU6-1299P, SOBP, SCML4, RPL23AP50, ENSG00000272476, ENSG00000279498, ENSG00000287044, FOXO3, RPL37AP3, ARMC2, SESN1, RNU6-653P, MICAL1, GPR6, WASF1, CDC40, SNORA40C, SLC16A10, REV3L, TRAF3IP2-AS1, FYN, FYN-DT, ENSG00000236347, ENSG00000289925,
MARCKS, ENSG00000289198, ENSG00000228624, ENSG00000287933, DSE, TSPYL4, TSPYL1, CALHM4, FAM184A, ENSG00000220139, TBC1D32, PKIB, TPD52L1, HDDC2, NCOA7, NCOA7-AS1, HINT3, TRMT11, CENPW, ENSG00000217404, ECHDC1, L3MBTL3, SMLR1, AKAP7, ENSG00000289262,
ENSG00000200895, ENSG00000219532, STX7, SLC18B1, SGK1, ENSG00000220378, Z84486.1, LINC03002, AHI1, AHI1-DT, MTFR2, AL135902.2, IFNGR1, ENSG00000220412, CCDC28A, CCDC28A-AS1, REPS1, HECA, CITED2, ENSG00000288714, ENSG00000234147, ENSG00000237494, LTV1, PLAGL1, SF3B5,
ENSG00000289850, AL138916.2, STXBP5-AS1, SASH1, PPIL4, GINM1, PCMT1, LRP11, ENSG00000216621, ULBP1, RNU6-813P, MTRF1L, AL590867.1, MIR1273C, LOC100421330, TFB1M, TMEM242, ENSG00000271040, SNX9, SERAC1, GTF2H5, DYNLT1, ENSG00000213076, MRPL18, TCP1,
SLC22A3, LOC102724087, QKI, ENSG00000270419, Z97205.1, UNC93A, ENSG00000226445, LINC00242, PSMB1, AC093627.3, DNAAF5, PRKAR1B, CHLSN, ZFAND2A, ZFAND2A-DT, PSMG3, CHST12, GNA12, AC092428.1, AP5Z1, FBXL18, AC006483.2, ACTB, FSCN1, RNU6-218P,
USP42, CYTH3, ENSG00000290835, ENSG00000244167, RPA3, UMAD1, ENSG00000283549, CCNB2P1, PHF14, TMEM106B, TAS2R2, ARL4A, CRPPA, LOC105375168, TSPAN13, AGR2, LOC105375170, AHR, LOC101927609, ENSG00000283321, POLR1F, ITGB8, ENSG00000285592, IL6, ENSG00000230658,
NUP42, MALSU1, ENSG00000289109, TRA2A, AC003093.1, LOC100506236, CBX3, HNRNPA2B1, SKAP2, ENSG00000253552, HOXA5, HOXA-AS3, HIBADH, TAX1BP1, TAX1BP1-AS1, CPVL, CHN2, SCRN1, MTURN, LOC105375216, MIR550A1, MIR550B1, GARS1, ENSG00000196295, LSM5,
AC008080.2, NCAPD2P1, NPSR1-AS1, HERPUD2, HERPUD2-AS1, SEPTIN7, SEPTIN7-DT, AC083864.1, ANLN, MATCAP2, ELMO1, STARD3NL, VPS41, RALA, AC004837.4, C7orf25, STK17A, MRPS24, UBE2D4, NPC1L1, ZMIZ2, H2AZ2-DT, PURB, AC004854.2, CCM2,
FASTKD4, SEPTIN7P2, ENSG00000291208, TNS3, FIGNL1, ENSG00000290114, ENSG00000223475, ENSG00000237799, MRPS17, PSPH, ZNF107, BNIP3P11, ZNF138, ENSG00000239985, CCT6A3P, CCT6P1, LINC03006, CCT6A2P, ENSG00000272693, ASL, CRCP, RNU6-313P, GTF2IP9, LINC00174, LINC03011,
RABGEF1P1, LOC100996437, ENSG00000271064, ENSG00000289177, GTF2IRD1P1, ENSG00000232546, SBDS, SBDSP1, POM121, NSUN5, TBL2, BUD23, DNAJC30, RN7SL265P, CLDN4, ELN-AS1, RFC2, RCC1L, GTF2IRD2B, POM121C, ENSG00000290729, YWHAG, POMZP3, CCDC146, ENSG00000214439,
ENSG00000291121, PTPN12, RSBN1L, MAGI2-AS3, DMTF1, DMTF1-AS1, ABCB4, SRI, ENSG00000105793, ENSG00000280440, CYP51A1, CYP51A1-AS1, LRRD1, ANKIB1, KRIT1, ENSG00000285953, ENSG00000289027, BET1, SLC25A13, DLX6, SDHAF3, PDAP1, BUD31, ZBED8L, ZSCAN25,
CYP3A5, TRIM4, ZKSCAN1, COPS6, MCM7, AP4M1, AC073842.1, TRAPPC14, MOSPD3, GNB2, TRIM56, ENSG00000232445, PRKRIP1, FBXL13, ARMC10, DNAJC2, PSMC2, ENSG00000235354, ATXN7L1, NAMPT, NAMPT-AS1, HBP1, DLD, DOCK4, ZNF277,
ENSG00000180019, IFRD1, LOC128031837, ENSG00000288640, ENSG00000279086, ING3, ENSG00000234927, FEZF1, FEZF1-AS1, POT1, ENSG00000224897, GCC1, SND1, ENSG00000240790, ENSG00000228700, METTL2B, AC018638.7, GARIN1B, AHCYL2, UBE2H, ENSG00000244036, AKR1B10, CALD1, AC083870.1, ENSG00000290805,
CNOT4, CREB3L2, RPS17P12, ZC3HAV1, ENSG00000271537, LUC7L2, AC083880.1, NDUFB2, NDUFB2-AS1, BRAF, AC004918.4, ENSG00000239944, TRBV14, TRBV20-1, TMEM139, ZYX, FAM131B-AS2, MIR6892, ENSG00000270729, TPK1, AC006974.1, CUL1, AC005229.4, ENSG00000288997, ZNF767P,
ZNF862, ATP6V0E2, ATP6V0E2-AS1, REPIN1, ZNF775-AS1, ENSG00000284048, CDK5, SLC4A2, ABCF2, ABCF2-H2BK1, WDR86, WDR86-AS1, RHEB, GALNT11, XRCC2, ENSG00000214106, ENSG00000278998, DNAJB6, ENSG00000233038, ENSG00000289418, MIR5707, ESYT2, ENSG00000288985, AC136777.1, DEFB1,
ENSG00000291048, PRAG1, ENSG00000254367, ERI1, ENSG00000253695, PINX1, FAM167A, FDFT1, DLC1, ENSG00000253257, FGF20, VPS37A, CNOT7, MTUS1, ENSG00000245281, SH2D4A, CSGALNACT1-AS1, CSGALNACT1, DMTN, POLR3D, MIR320A, AC087854.1, AC037459.4, BIN3, EGR3,
RHOBTB2, TNFRSF10A, TNFRSF10A-DT, CHMP7, ADAM28, MIR6876, BNIP3L, SDAD1P1, MIR3622B, ENSG00000279302, MIR3622A, CCDC25, ESCO2, RNU6-1276P, ELP3, FZD3, EXTL3, EXTL3-AS1, RPL36AP32, INTS9, HMBOX1, ENSG00000288735, MIR3148, SARAF, AC044849.1,
LEPROTL1, ENSG00000289334, MBOAT4, AC090820.2, RBPMS, RBPMS-AS1, UBXN8, PPP2CB, POFUT3, TTI2, SNORD13, AC137579.2, ERLIN2, LOC102723701, AP006545.3, STAR, ENSG00000248585, PLPP5, NSD3, AC087623.2, LETM2, AC087623.3, LINC03042, AC016813.1, TACC1,
PLEKHA2, ADAM9, TM2D2, AC087518.1, TCIM, ENSG00000289853, GOLGA7, GINS4, IKBKB, IKBKB-DT, POLB, AC103843.1, FNTA, ENSG00000290028, ENSG00000253330, SPIDR, CEBPD, RNA5SP531, SNAI2, ENSG00000288761, AC013701.2, AC064807.2, TCEA1, MRPL15, LYN,
RPS20, SNORD54, ENSG00000253603, BPNT2, ENSG00000253821, LINC01602, RAB2A, ENSG00000251396, CHD7, ASPH, AC091173.1, GGH, PDE7A, ENSG00000272192, PREX2, AC021785.1, ENSG00000288966, TRAM1, LACTB2-AS1, STAU2, UBE2W, ENSG00000258677, ENSG00000286113, HNF4G, ZC2HC1A,
ENSG00000286675, ENSG00000261618, LOC101927040, RPSAP47, ZFAND1, CHMP4C, SNX16, LINC02235, LRRCC1, E2F5, WWP1-AS1, OSGIN2, RNU6-925P, OTUD6B, OTUD6B-AS1, TRIQK, AC084346.1, RPL34P18, ENSG00000275386, FSBP, RAD54B, VIRMA, VIRMA-DT, MTDH, ENSG00000270682,
POLR2K, MIR4471, ENSG00000253666, YWHAZ, SLEAR, RRM2B, ENSG00000246263, ENSG00000271612, RPS12P15, ENSG00000253669, AZIN1, ENSG00000289653, AC025370.1, CTHRC1, ENSG00000254644, AC012564.1, ENSG00000251003, OXR1, EIF3E, EMC2, NUDCD1, ENY2, SYBU, ENSG00000248050, CSMD3,
AC055788.1, EIF3H, UTP23, RAD21, RAD21-AS1, MIR3610, MED30, ENSG00000253819, ZHX2, AC016405.2, ENSG00000272384, AC104316.2, TBC1D31, FBXO32, ZNF572, SQLE, SQLE-DT, NSMCE2, WASHC5, ENSG00000253111, LINC02964, CASC11, MIR1205, MIR5194, LOC124902026,
ENSG00000289405, LINC02055, TRAPPC9, PTK2, ENSG00000280035, SLC45A4, ENSG00000271959, TSNARE1, ZC3H3, RN7SKP175, AC067930.8, AC234917.1, SLC52A2, ARHGAP39, ZNF250, ZNF252P-AS1, ZNF252P, C8orf33, VLDLR, VLDLR-AS1, PUM3, ENSG00000289552, SPATA6L, CD274, BRD10,
MIR4665, RANBP6, ENSG00000232946, AL354707.1, KDM4C, DMAC1, LURAP1L-AS1, MPDZ, AL162386.2, ENSG00000288876, ENSG00000234297, SNAPC3, HAUS6, MLLT3, MTAP, ENSG00000264545, IFT74, PLAA, IFT74-AS1, C9orf72, TMEM215, APTX, SMU1, AQP7, UBE2R2-AS1,
RNU4ATAC11P, DCAF12, ENSG00000227383, DNAI1, FAM219A, RPP25L, DCTN3, LOC730098, AL162231.2, ENSG00000261215, FANCG, ATOSB, CCDC107, RMRP, CREB3, TLN1, MIR6853, AL133410.1, RECK, CLTA, GNE, AL512604.3, EBLN3P, ZCCHC7, LOC105376034,
ZBTB5, AL513165.1, TRMT10B, ENSG00000291061, ENSG00000176007, ENSG00000180071, ENSG00000204860, ENSG00000234680, MIR1299, ENSG00000284471, ZNG1E, PABIR1, TJP2, MAMDC2-AS1, TRPM3, TRPM6, CARNMT1, PCA3, VPS13A, VPS13A-AS1, UBQLN1-AS1, UBQLN1, AGTPBP1, ISCA1, CTSL,
SPIN1, LOC124902204, CKS2, SECISBP2, SEMA4D, ENSG00000285907, LOC101927847, ENSG00000289123, AUH, CENPP, NOL8, ECM2, BICD2, AL583839.1, MIRLET7A1HG, MIRLET7F1, MIRLET7A1, MIRLET7D, SLC71A2, YRDCP1, AOPEP, AL157936.1, MIR2278, PTCH1, AL354861.3,
HSD17B3, ZNF367, AL133477.2, AL133477.3, HABP4, CDC14B, PRXL2C, SLC71A3P, CTSV, AL162385.2, KRT18P13, TRMO, AL499604.1, ANP32B, NANS, TRIM14, MIR6854, SEC61B, ALG2, AL359710.1, NR4A3, MSANTD3, ZNF189, MRPL50, RNF20,
PGAP4, ENSG00000242111, OR13C5, NIPSNAP3B, ABCA1, AL359182.1, FSD1L, FKTN, FKTN-AS1, ENSG00000279609, PALM2AKAP2, OR2K2, ECPAS, SUSD1, HSDL2, ZFP37, PRPF4, CDC26, BSPRY, RGS3, ENSG00000227482, ORM2, AKNA, AL138895.1, ASTN2-AS1,
LOC107987014, ASTN2, FBXW2, B3GALT9, C5, DAB2IP, MIR4478, LHX6, RBM18, MRRF, KRT18P67, RC3H2, STRBP, DENND1A, LOC613206, NEK6, NR6A1, ENSG00000289285, AL356309.2, ENSG00000279137, ZBTB43, ANGPTL2, NIBAN2, TTC16, PTRH1,
FPGS, AL360268.1, GOLGA2, SWI5, SLC27A4, SPTAN1, LOC101929270, SET, ENSG00000234705, LRRC8A, KYAT1, NUP188, DOLK, PTPA, AL161785.2, ENSG00000224307, AL353803.5, LOC124900275, AL391056.2, LOC105376292, TOR1B, ENSG00000289933, AIF1L, NUP214, FAM78A,
PRRC2B, MED27, AK8, SPACA9, TSC1, GFI1B, CEL, SARDH, VAV2, LINC02247, TMEM250, CARD9, ENSG00000289701, SEC16A, C9orf163, CCDC183, TRAF2, MIR4479, AL807752.5, TMEM203, NDOR1, STPG3-AS1, NSMF, PLCXD1, PPP2R3B,
AL732314.6, P2RY8, GYG2, ARSL, ARSH, ENSG00000237490, PNPLA4, ENSG00000285679, ENSG00000289959, TCEANC, GEMIN8, ASB9, ACE2, ACE2-DT, SYAP1, PDHA1, RPS6KA3, AL807740.1, PRDX4, ACOT9, SAT1, SAT1-DT, LOC127933115, PCYT1B, POLA1,
DYNLT3, TSPAN7, AL592164.2, ATP6AP2, USP9X, CASK, FUNDC1, ENSG00000270069, ENSG00000236751, ZNF674-AS1, ZNF674, JADE3, RGN, USP11, ENSG00000235636, SYN1, UXT, UXT-AS1, ZNF81, ZNF182, SPACA5, EBP, ENSG00000286268, TBC1D25, WAS,
AC231533.1, HDAC6, OTUD5, RNU6-722P, ENSG00000288908, KCND1, GRIPAP1, TFE3, CCDC120, WDR45, ENSG00000288053, GPKOW, PRICKLE3, PPP1R3F, CLCN5, FAM156A, TSPYL2, KDM5C, HUWE1, FAM120C, TSR2, PJA1, TEX11, GJB1, ITGB1BP2,
PIN4, RN7SL648P, FTX, MIR325HG, MAGT1, APOOL, ZNF711, SATL1, TSPAN6, TAF7L, TIMM8A, GLA, HNRNPH2, ARMCX3, ZMAT1, ENSG00000223546, TCEAL7, TCEAL9, LL0XNC01-250H12.3, MORF4L2, ENSG00000231154, SERPINA7, RADX, NXT2, ENSG00000289870,
ALG13, ENSG00000227864, RNY3P16, SLC25A5, SLC25A5-AS1, STEEP1, ENSG00000289864, RPL39, LOC107985694, CUL4B, MCTS1, STAG2, LOC124900503, SMARCA1, LOC105373334, ZDHHC9, AIFM1, AL139234.1, RBMX2, MBNL3, RNU6-203P, PHF6, PABIR3, LINC02243, RBMX,
MTM1, DUSP9, HCFC1, TMEM187, SLC10A3, IKBKG, FUNDC2, VBP1, RAB39B, TRPC6P1, RPS4Y1, AC006040.1, ZFY, AC006157.1, ENSG00000231988, GYG2P1, ENSG00000114374, DDX3Y, ENSG00000234620, TXLNGY, BCORP1, KDM5D, KDM5D-DT, EIF1AY, TTTY10
